Transcription factor: TFAP2D (transcription factor AP-2 delta)
Species: Homo sapiens
Database: ChEA3 tissue library, adipose
Content: genes co-expressed with the factor in samples of this tissue

Co-expressed genes (300):
SPATA31A7, PRR30, GOLGA6L7, AVPR1B, MUC17, AC009299.4, ERVW-2, CALB1, ITIH6, KRT42P, MUC12, ZNF859P, RP11-566K19.12, REXO1L1P, RTBDN, RP11-432M8.5, SCGB3A2, SRRM1P3, DIPK1C, FUT3, DPYSL5, RP11-240B13.2, GAB4, GABRP, GOLGA6L1,
ABHD12B, HAP1, RP11-93M12.1, KRTAP10-5, GOLGA6L6, MTND5P1, CRX, GRM2, TTLL2, DAO, GPX5, CHRNB4, HHLA1, AGBL4, MROH7, HMGB1P39, DUOX2, RP11-483E23.2, SFTPB, KCNJ9, C13orf42, LRRK1, MUC4, PRR20C, HTR1D,
NCAN, SCN2B, AL356289.1, CA5A, HYDIN, U82695.5, MAST1, CCDC27, CFAP74, POU2AF1, C10orf71, NPAP1P4, RP11-797H7.1, NADSYN1, GFI1B, ZNF556, KIR3DL2, ADAM29, PCDH11X, SMR3B, CATSPERG, FAM221B, KIR3DL3, ST8SIA2, FAM169BP,
GOLGA8F, NAT16, GABRQ, CHST9, RP11-1023L17.2, MUC3A, LMX1B, CTB-134H23.3, SERPINA7, OR6D1P, AC092933.4, SH2D3A, AGBL1, CACNA1F, AL354828.1, HHLA2, NOS1, WASF1P1, SLC44A3-AS1, MPIG6B, KCNA7, RP1L1, GSX1, SLC19A4P, PTGES3L,
HRG, SIAH3, KLK14, OR7D2, OTOG, MYOZ3, CFAP92, LRTOMT, ZNF620, ZDHHC22, ASIC4, RP11-404K5.2, SLC35E3, MTND5P35, FAR2P1, MYT1L, MTND5P29, HAMP, APOC2, PABPC1P8, CDC27P3, MROH3P, EXD1, SLC22A8, RP11-153I24.5,
TERB1, CCDC150, ATXN3, MAP3K15, RP11-294C11.10, GRM4, RP11-823P9.3, MTCYBP12, AC110926.4, ZNF554, CALN1, RP11-331G2.6, OR1I1, CYSLTR1, RP11-342M3.2, RP11-75A9.1, AK6P2, RP11-702C7.2, ADGRG4, SLC12A3, ATP9B, TMEM182, C12orf76, IRGM, HNRNPA3P12,
CFAP54, RP11-231P20.2, COX6B2, CASP14, RP11-208P4.1, PACRGL, TMEM212, HNRNPA3P13, CACNG8, AL023806.1, SULT1B1, STRC, PCSK5, GABRB2, RP11-624J6.2, HTR1E, RPL39L, ADAM3A, ALG3P1, AP1S3, TBX10, KRT9, SULT2A1, DNM1P34, C4orf36,
MGC2752, PLA2G2C, KLK4, MTCO3P18, PCDH11Y, MAS1, ORC4, AC139712.2, MTND4P2, MTCYBP13, VAX1, RP11-1379J22.7, P2RX5-TAX1BP3, KLK10, ACTL6B, MOBP, CEACAM22P, RP5-1000K24.2, SPATA31D4, AC026369.1, TPM3P2, RP11-1217F2.9, RNFT2, TMEM52B, GGT2P,
RP11-93I21.2, SSX5, OR1M1, TCF23, LBX1, FSIP2, SAXO5, PGLYRP2, ASTN2, POM121L2, SLC9A4, NIBAN3, DBF4B, HERC2P8, MTCO1P1, OPHN1, GSG1, S100A7A, HERC2P5, MTCYBP20, MAB21L3, ZNF519, STMND1, OR10P1, OR2AJ1,
C2CD3, CACNA1B, GOLGA8G, UTS2B, PRR23B, UGT3A1, ZNF716, SPACA6, MTND5P21, PARP15, ZNF774, ODAD1, FGD5P1, HTR3C, C19orf84, UNC80, SSX2, ABC13-47488600E17.1, ZNF793, MUCL3, EMX1, IGHVII-30-43, RHBG, TBC1D8B, GNRHR2,
KCNK10, BCL2L15, RP11-417J1.3, SLC6A11, GPR179, RP11-144M17.1, GPR82, ACBD7, FRMPD2, GNG4, CDHR4, IZUMO2, IL9RP2, VSIG1, KPNA5, MUC13, PLA2G2F, OLA1P3, B3GALT5, OR2T34, CYP2B6, GPR12, SLC13A5, POM121L6P, BCL2L14,
USP17L23, POU3F4, TCHHL1, KNCN, SLC26A8, ADAMTSL3, IYD, DAND5, KIF6, ANKLE1, SGSM1, PLEKHD1, RIMS2, RESP18, ZKSCAN3, GOLGA6L2, MUC6, OR5B17, KLK3, OR6B2, OR1D2, OPN1MW3, PRR27, SLC5A5, NCMAP
